Gene set: Laminin EGF
Species: Homo sapiens
Database: Enrichr library Pfam Domains 2019
Set type: genes whose proteins contain a domain or belong to a family
Resource: https://pfam.xfam.org/

Genes (31):
LAMA2, LAMC2, NTNG1, CELSR3, MEGF10, LAMB4, MEGF8, NTN3, LAMB2, AGRN, NTNG2, LAMC3, CELSR1, MEGF6, NTN1, LAMC1, MEGF9, LAMA3, NTN5, LAMA4, HSPG2, LAMA1, SCARF1, LAMB1, NTN4,
LAMA5, PEAR1, CELSR2, MEGF11, LAMB3, USH2A
